1,3-beta-glucanosyltransferase activity
Saccharomyces cerevisiae S288C, Gene Ontology annotations

Catalysis of the splitting and linkage of (1->3)-beta-D-glucan molecules, resulting in (1->3)-beta-D-glucan chain elongation.

Identifier: GO:0042124
Parent terms: is a glucanosyltransferase activity
Aspect: molecular function
Evidence codes: IBA biological aspect of ancestor; IDA direct assay; IEA electronic annotation; ISS sequence or structural similarity

Genes annotated directly (5):
- GAS4 (1,3-beta-glucanosyltransferase): enables, IDA PMID:17397106; IBA; ISS PMID:10769178
- GAS1 (1,3-beta-glucanosyltransferase GAS1): enables, IDA PMID:10809732; IDA PMID:15355340; IDA PMID:17397106; IBA; 1 more
- GAS2 (1,3-beta-glucanosyltransferase): enables, IDA PMID:17397106; IBA; IEA
- GAS5 (1,3-beta-glucanosyltransferase): enables, IDA PMID:17397106; IBA
- GAS3 (putative 1,3-beta-glucanosyltransferase): enables, ISS PMID:10769178
